Gene list: TG(15:0/22:5(7Z,10Z,13Z,16Z,19Z)/20:3n6)
Species: Homo sapiens
Database: Harmonizome dataset HMDB Metabolites of Enzymes
Link: http://www.hmdb.ca/metabolites/HMDB43760
Set type: metabolite
Association: protein-metabolite associations by manual literature curation
Measurement: association by literature curation

Genes (34):
PNLIPRP1 CETP LIPF MTTP MOGAT3 LIPE DGAT1 APOB PLB1 P4HB CES1 APOA4 APOA5 PNPLA3 PNLIP MOGAT2 PNLIPRP2 CPT2 APOA1 MGLL LIPA CD36 LPL APOC3 PNPLA4
CEL LIPG CPT1A MOGAT1 APOE CPT1B LIPC SLC27A1 DGAT2
